# FNDC1-IT1

Organism: Homo sapiens
Source: Enrichr library lncHUB lncRNA Co-Expression
Set type: genes whose expression correlates most with the named gene across public RNA-seq samples
Resource: https://amp.pharm.mssm.edu/lnchub/

Genes (100):
- ACVR1 (activin A receptor type 1)
- ADAM12 (ADAM metallopeptidase domain 12)
- ADAMTS12 (ADAM metallopeptidase with thrombospondin type 1 motif 12)
- ADAMTS2 (ADAM metallopeptidase with thrombospondin type 1 motif 2)
- ANGPTL2 (angiopoietin like 2)
- ANTXR1 (ANTXR cell adhesion molecule 1)
- ASPN (asporin)
- B3GNT9 (UDP-GlcNAc:betaGal beta-1,3-N-acetylglucosaminyltransferase 9)
- BGN (biglycan)
- BMP1 (bone morphogenetic protein 1)
- C1QTNF2 (C1q and TNF related 2)
- CALHM5 (calcium homeostasis modulator family member 5)
- CCN2 (cellular communication network factor 2)
- CCN4 (cellular communication network factor 4)
- CD248 (CD248 molecule)
- CDH11 (cadherin 11)
- CERCAM (cerebral endothelial cell adhesion molecule)
- CMTM3 (CKLF like MARVEL transmembrane domain containing 3)
- COL11A1 (collagen type XI alpha 1 chain)
- COL12A1 (collagen type XII alpha 1 chain)
- COL14A1 (collagen type XIV alpha 1 chain)
- COL15A1 (collagen type XV alpha 1 chain)
- COL16A1 (collagen type XVI alpha 1 chain)
- COL1A1 (collagen type I alpha 1 chain)
- COL1A2 (collagen type I alpha 2 chain)
- COL3A1 (collagen type III alpha 1 chain)
- COL5A1 (collagen type V alpha 1 chain)
- COL5A2 (collagen type V alpha 2 chain)
- COL6A1 (collagen type VI alpha 1 chain)
- COL6A2 (collagen type VI alpha 2 chain)
- COL6A3 (collagen type VI alpha 3 chain)
- COL8A1 (collagen type VIII alpha 1 chain)
- COL8A2 (collagen type VIII alpha 2 chain)
- CPQ (carboxypeptidase Q)
- CREB3L2 (cAMP responsive element binding protein 3 like 2)
- CTHRC1 (collagen triple helix repeat containing 1)
- CTSB (cathepsin B)
- DAPK2 (death associated protein kinase 2)
- DCN (decorin)
- DIRC1 (disrupted in renal carcinoma 1)
- DMRT3 (doublesex and mab-3 related transcription factor 3)
- EFEMP2 (EGF-like fibulin extracellular matrix protein 2)
- ENTPD1 (ectonucleoside triphosphate diphosphohydrolase 1)
- FAP (fibroblast activation protein alpha)
- FBLN2 (fibulin 2)
- FBN1 (fibrillin 1)
- FN1 (fibronectin 1)
- FNDC1 (fibronectin type III domain containing 1)
- FOXE1 (forkhead box E1)
- FRMD3 (FERM domain containing 3)
- GAS1 (growth arrest specific 1)
- GINM1 (glycosylated integral membrane protein 1)
- GLT8D2 (glycosyltransferase 8 domain containing 2)
- GPX8 (glutathione peroxidase 8 (putative))
- GXYLT2 (glucoside xylosyltransferase 2)
- HEG1 (heart development protein with EGF like domains 1)
- HHEX (hematopoietically expressed homeobox)
- HIRA (histone cell cycle regulator)
- HSPA12B (heat shock protein family A (Hsp70) member 12B)
- ISLR (immunoglobulin superfamily containing leucine rich repeat)
- ITGA11 (integrin subunit alpha 11)
- ITGA9 (integrin subunit alpha 9)
- LOXL1 (lysyl oxidase like 1)
- LRRC15 (leucine rich repeat containing 15)
- LTBP2 (latent transforming growth factor beta binding protein 2)
- MMP14 (matrix metallopeptidase 14)
- MMP2 (matrix metallopeptidase 2)
- MRC2 (mannose receptor C-type 2)
- MXRA5 (matrix remodeling associated 5)
- MXRA7 (matrix remodeling associated 7)
- MXRA8 (matrix remodeling associated 8)
- NID2 (nidogen 2)
- NKX2-1 (NK2 homeobox 1)
- NOD1 (nucleotide binding oligomerization domain containing 1)
- OLFML2B (olfactomedin like 2B)
- P3H1 (prolyl 3-hydroxylase 1)
- P3H3 (prolyl 3-hydroxylase 3)
- P4HA3 (prolyl 4-hydroxylase subunit alpha 3)
- PDGFRB (platelet derived growth factor receptor beta)
- PDGFRL (platelet derived growth factor receptor like)
- PLPP3 (phospholipid phosphatase 3)
- PLXDC2 (plexin domain containing 2)
- POSTN (periostin)
- PPIC (peptidylprolyl isomerase C)
- PRICKLE1 (prickle planar cell polarity protein 1)
- PRRX1 (paired related homeobox 1)
- RAB3IL1 (RAB3A interacting protein like 1)
- RCN3 (reticulocalbin 3)
- SDC2 (syndecan 2)
- SERPINH1 (serpin family H member 1)
- ST6GAL2 (ST6 beta-galactoside alpha-2,6-sialyltransferase 2)
- TCERG1L (transcription elongation regulator 1 like)
- TG (thyroglobulin)
- THBS2 (thrombospondin 2)
- TIMP2 (TIMP metallopeptidase inhibitor 2)
- TSHR (thyroid stimulating hormone receptor)
- TSHZ3 (teashirt zinc finger homeobox 3)
- VEGFC (vascular endothelial growth factor C)
- VSTM4 (V-set and transmembrane domain containing 4)
- ZBTB2 (zinc finger and BTB domain containing 2)
